Disease: Treacher Collins syndrome 1
Species: Rattus norvegicus
Database: Rat Genome Database disease ontology annotations
Description: A Treacher Collins syndrome that has material basis in heterozygous mutation in the 'treacle' gene (TCOF1) on chromosome 5q32.
Identifier: DOID:0080789
Synonyms: TCOF1-RELATED CONDITION; TCOF1-RELATED DISORDERS; TCS1
Parent terms: is a Treacher Collins syndrome
Evidence codes: ISO sequence orthology

Genes annotated directly (2):
- Tcof1 (treacle ribosome biogenesis factor 1): ISO from OMIM; ISO from ClinVar PMID:10982400
- Tgm1 (transglutaminase 1): ISO from ClinVar PMID:16968736
